Organism: Danio rerio
Source: FishEnrichr library GO Biological Process GeneRIF Predicted zscore
Set type: genes predicted for the term from their co-expression with genes already linked to it

Genes (115):
acvr1l, akap12b, apela, apoa4b.1, arf1, asb11, aspm, brd2a, ccnd1, ccne1, cdc25b, cdh1, cdt1, chd7, chd8, cnot8, csad, ctcf, ctnna1, ctnnb2, cxadr, cxcr4a, cyp2aa9, ddx39ab, dhx16,
dkc1, dtl, dvl2, eif4ebp3l, elavl1a, elovl7b, epb41l5, esco2, etv4, exoc5, ezh2, fbl, fermt2, fgfr1a, fn1b, foxa3, foxh1, ftr82, galnt3, gata6, gdf3, gna13b, grhl1, grhl3, gspt1l,
has2, hcfc1a, hdac1, her5, ippk, irag2, itga5, itpr3, klf17, llgl2, lnx2b, lpp, med24, mthfd1b, mttp, mych, myh11a, myh9a, nanog, ncapd2, ncaph, nipblb, nucleolin, pak4, plk4,
plrg1, plxnb2a.1, porcnl, pou5f3, ppfia1, prpf8, rab8a, rac1a, racgap1, ror2, sae1, sall4, slc16a1b, slc16a7, slc43a1a, slco1d1, smad5, smarca4a, snai1a, snu13b, sox11b, sox19a, sox3, spns1, stm,
tbx16, tdgf1, tgfb1b, tjp3, tmprss4a, tnpo2a, tor1, tp53, uhrf1, vangl2, vclb, vgll4l, vox, vrtn, wee1

Gene list: phosphatidic acid biosynthetic process (GO:0006654)
